Organism: Aspergillus nidulans FGSC A4
Source: Gene Ontology annotations
Aspect: molecular function
Evidence codes: IEA electronic annotation

Genes annotated directly (1):
- ANIA_05236 (DUF914 domain membrane protein): enables, IEA

GO term: queuine transmembrane transporter activity
Enables the transfer of queuine from one side of a membrane to the other according to the reaction: queuine(out) = queuine(in).
Identifier: GO:0160283
Parent terms: is a transmembrane transporter activity
